GO term: meiosis I spindle assembly checkpoint signaling
Species: Aspergillus nidulans FGSC A4
Database: Gene Ontology annotations
Description: Any spindle assembly checkpoint that is involved in meiosis I.
Identifier: GO:1905318
Synonyms: meiosis I spindle assembly checkpoint
Parent terms: is a meiotic spindle assembly checkpoint signaling; is a negative regulation of meiosis I
Aspect: biological process
Evidence codes: IEA electronic annotation

Genes annotated directly (1):
- ANIA_02511 (spindle checkpoint protein MAD2): involved in, IEA
